Thick growth plates
Homo sapiens, Human Phenotype Ontology gene annotations

Increased thickness (dimension along the axis of the bone) of the growth plate.

Identifier: HP:0025369
Parent terms: is a Abnormal growth plate morphology

Genes with this phenotype in their diseases (3):
- MMP13 (matrix metallopeptidase 13): Spondyloepimetaphyseal dysplasia, Missouri type (ORPHA:93356, frequent)
- PHEX (phosphate regulating endopeptidase X-linked): X-linked hypophosphatemia (ORPHA:89936, occasional)
- COL10A1 (collagen type X alpha 1 chain): Metaphyseal chondrodysplasia, Schmid type (ORPHA:174, very frequent)
